Organism: Homo sapiens
Source: Enrichr library Rare Diseases AutoRIF Gene Lists
Set type: genes associated with a disease
Resource: https://amp.pharm.mssm.edu/geneshot/

Genes (106):
ABO ABR ADA AFF2 APOE APRT ARC ARSB ARSG BAD BAX BCR BDNF BOLL C2 C3 C6 C7 CAD CCK CCL2 CCL3 CD19 CD34 CD4
CD44 CD68 COIL CTLA4 CTNS CTSA CTSB DAO DYM EFS EGF EGFR EPM2A ERG FMR1 G6PD GAA GAL GALNS GBA1 GDA GFAP GLA GLB1 GNS
GPI GUSB HAS2 HEXA HGF HGSNAT HLA-A HLA-B HLA-DRB1 HP HYAL1 HYAL2 HYAL3 IDS IDSP1 IDUA IGF2R KIT KY LAMP1 LAT LCAT LUM M6PR MAL
MARCO MARS1 MIP MSC NAGLU NEU1 NUCLEOLIN PGD PIP POLE POMC PRKN PSAP REN RHO RPE SCD SCT SGSH SMPD1 SP1 SRI STAT3 SUMF1 TAT
TERT TF TFEB TLE5 TLR4 TNF

Set: Mucopolysaccharidosis
